upf3a
Homo sapiens, Harmonizome dataset GeneRIF Biological Term Annotations

UPF3 regulator of nonsense transcripts homolog A (yeast). This gene encodes a protein that is part of a post-splicing multiprotein complex involved in both mRNA nuclear export and mRNA surveillance. The encoded protein is one of two functional homologs to yeast Upf3p. mRNA surveillance detects exported mRNAs with truncated open reading frames and initiates nonsense-mediated mRNA decay (NMD). When translation ends upstream from the last exon-exon junction, this triggers NMD to degrade mRNAs containing premature stop codons. This protein binds to the mRNA and remains bound after nuclear export, acting as a nucleocytoplasmic shuttling protein. It forms with Y14 a complex that binds specifically 20 nt upstream of exon-exon junctions. This gene is located on the long arm of chromosome 13. Two splice variants encoding different isoforms have been found for this gene. [provided by RefSeq, Jul 2008] (NCBI Entrez Gene Database, 65110)

Set type: biological term
Association: gene-biological term associations from literature-supported statements describing functions of genes
Measurement: association by literature curation

Genes (2):
UPF3A UPF3B
